Organism: Homo sapiens
Source: DSigDB
Evidence: ChEMBL activity

Targets (6):
- ALDH1A1 (aldehyde dehydrogenase 1 family member A1): Potency 22387.2 nM
- HBB (hemoglobin subunit beta): Potency 1258.9 nM
- ATAD5 (ATPase family AAA domain containing 5): Potency 2818.4 nM; Potency 8196.1 nM
- THPO (thrombopoietin): Potency 3162.3 nM
- GMNN (geminin DNA replication inhibitor): Potency 3162.3 nM
- HTT (huntingtin): Potency 12589.3 nM

Compound: 5-azacytidine
